double aortic arch
Mus musculus, Mouse Genome Informatics, Mammalian Phenotype annotations of single-gene genotypes

defect in which the main aorta tube splits into large left and right branches (right and left aortic arches), encircling the trachea and esophagus, before becoming one tube to go to the lower body

Identifier: MP:0004159
Synonyms: double-sided aortic arch
Parent terms: is a vascular ring

Genes whose perturbation gives this phenotype (13):
- b2b2350Clo: b2b2350Clo/b2b2350Clo
- Pitx2 (paired-like homeodomain transcription factor 2): Pitx2<tm3.1Jfm>/Pitx2<tm3.1Jfm> PMID:12397115
- Vangl2 (VANGL planar cell polarity 2): Vangl2<Lp>/Vangl2<Lp> PMID:11440971
- Vegfa (vascular endothelial growth factor A): Vegfa<tm1Pec>/Vegfa<tm1Pec> PMID:12539040; Vegfa<tm4Pec>/Vegfa<tm4Pec> PMID:12539040
- Aldh1a2 (aldehyde dehydrogenase family 1, subfamily A2): Aldh1a2<tm1Dll>/Aldh1a2<tm1Ipc> PMID:12563036
- Cxcr4 (C-X-C motif chemokine receptor 4): Cxcr4<b2b220Clo>/Cxcr4<b2b220Clo>
- Pcsk5 (proprotein convertase subtilisin/kexin type 5): Pcsk5<b2b585Clo>/Pcsk5<b2b585Clo>
- Ift27 (intraflagellar transport 27): Ift27<tm1b(EUCOMM)Hmgu>/Ift27<tm1b(EUCOMM)Hmgu> PMID:25446516
- Nrp1 (neuropilin 1): Nrp1<tm1Hfu>/Nrp1<tm1Hfu> PMID:10518505
- Invs (inversin): Invs<inv>/Invs<inv> PMID:16325766
- Ednra (endothelin receptor type A): Ednra<tm1Ywa>/Ednra<tm1Ywa> PMID:9649553
- Tbx1 (T-box 1): Tbx1<tm1Dsr>/Tbx1<tm1Dsr> PMID:15469978; Tbx1<tm1.1Dsr>/Tbx1<tm1.1Dsr> PMID:15469978; Tbx1<tm1Pa>/Tbx1<tm1Pa> PMID:11242110; 2 more
- Ece1 (endothelin converting enzyme 1): Ece1<tm1Reh>/Ece1<tm1Reh> PMID:9649553
